microRNA set: O-acyltransferase activity
Species: Homo sapiens
Database: miEAA, miRPathDB GO Molecular function mature

microRNAs (1):
hsa-miR-4727-5p
